energy homeostasis
Drosophila melanogaster, Gene Ontology annotations

Any process involved in the balance between food intake (energy input) and energy expenditure.

Identifier: GO:0097009
Parent terms: is a multicellular organismal-level homeostasis
Aspect: biological process
Evidence codes: IBA biological aspect of ancestor; IEA electronic annotation; IGI genetic interaction; IMP mutant phenotype

Genes annotated directly (12):
- Lsp2 (Larval serum protein 2): involved in, IMP PMID:38851190; IEA
- CG42249 (uncharacterized protein): involved in, IMP PMID:40441601
- Fbp1 (Fat body protein 1): involved in, IMP PMID:38851190; IEA
- Lsp1gamma (Larval serum protein 1 gamma): involved in, IMP PMID:38851190; IEA
- CG8100 (uncharacterized protein): involved in, IEA
- ex (expanded): involved in, IGI with mir-278 PMID:16481470
- Fbp2 (Fat body protein 2): involved in, IMP PMID:38851190
- Lsp1alpha (Larval serum protein 1 alpha): involved in, IMP PMID:38851190; IEA
- CG7320 (uncharacterized protein): involved in, IEA
- Lsp1beta (Larval serum protein 1 beta): involved in, IMP PMID:38851190; IEA
- mir-278 (mir-278 stem loop): involved in, IMP PMID:16481470
- srl (spargel): involved in, IMP PMID:22055505; IBA
